Organism: Homo sapiens
Source: MSigDB 2026.2.Hs, GO cellular component

Members (7):
- LAS1L (LAS1 like ribosome biogenesis factor)
- MDN1 (midasin AAA ATPase 1)
- NOL9 (nucleolar protein 9)
- PELP1 (proline, glutamate and leucine rich protein 1)
- SENP3 (SUMO specific peptidase 3)
- TEX10 (testis expressed 10)
- WDR18 (WD repeat domain 18)

Gene list: GOCC_RIXOSOME_COMPLEX
rixosome complex
Exact source: GO:0120330
